Organism: Rattus norvegicus
Source: Rat Genome Database disease ontology annotations
Evidence codes: ISO sequence orthology

Genes annotated directly (1):
- Cfap20 (cilia and flagella associated protein 20): ISO from ClinVar; ISO from OMIM

Disease: retinitis pigmentosa 107
A retinitis pigmentosa that is charaterized by onset of RP ranging from the second decade to the sixth decade of life, with affected individuals experiencing night blindness, constriction of peripheral vision, and reduced visual acuity and that has material basis in homozygous or compound heterozygous mutation in the CFAP20 gene on chromosome 16q21.
Identifier: DOID:0051098
Parent terms: is a autosomal recessive disease; is a retinitis pigmentosa
